Organism: Homo sapiens
Source: DisGeNET, all sources
Class: Neoplastic Process

Score 0.1 to 0.3 (22):
- PMS2 (PMS1 homolog 2, mismatch repair system component)
- APC (APC regulator of Wnt signaling pathway)
- DCC (DCC netrin 1 receptor)
- AKT1 (AKT serine/threonine kinase 1)
- BUB1 (BUB1 mitotic checkpoint serine/threonine kinase)
- BUB1B (BUB1 mitotic checkpoint serine/threonine kinase B)
- CTNNB1 (catenin beta 1)
- EP300 (EP300 lysine acetyltransferase)
- FGFR3 (fibroblast growth factor receptor 3)
- MSH6 (mutS homolog 6)
- EPCAM (epithelial cell adhesion molecule)
- MLH1 (mutL homolog 1)
- NRAS (NRAS proto-oncogene, GTPase)
- PIK3CA (phosphatidylinositol-4,5-bisphosphate 3-kinase catalytic subunit alpha)
- SRC (SRC proto-oncogene, non-receptor tyrosine kinase)
- TGFBR2 (transforming growth factor beta receptor 2)
- TP53 (tumor protein p53)
- AXIN2 (axin 2)
- DLC1 (DLC1 Rho GTPase activating protein)
- MLH3 (mutL homolog 3)
- FBXO11 (F-box protein 11)
- FLCN (folliculin)

Score below 0.1, mostly text-mined (6):
MSH2 MRC1 BAX BRAF MCC RPS20

Disease: Hereditary nonpolyposis colorectal carcinoma
UMLS: C4024989
